cAMP/PKA signal transduction
Canis lupus familiaris, Gene Ontology annotations

An intracellular signaling cassette that starts with production of cyclic AMP (cAMP) by adenylate cyclase (either transmembrane or soluble), which activates protein kinase A, and ends with activation of downstream effectors such as the transcription factor CREB that further transmit the signal within the cell.

Identifier: GO:0141156
Synonyms: cAMP/PKA signaling cassette
Parent terms: is a intracellular signaling cassette
Aspect: biological process
Evidence codes: IBA biological aspect of ancestor; IEA electronic annotation

Genes annotated directly (2):
- ATF1 (activating transcription factor 1): involved in, IBA; IEA
- CREM (cAMP responsive element modulator): involved in, IBA

Genes annotated directly: involved in, IEA (8):
AKAP12, CREBBP, EDN1, EDNRA, EZR, MROH2B, SCN11A, SRCAP
